Transcription factor: Mettl3 (methyltransferase 3, N6-adenosine-methyltransferase complex catalytic subunit)
Species: Mus musculus
Database: TransmiR v3, ChIP-seq

Level 1: binding at a predicted promoter (24):
mmu-mir-101c, mmu-mir-12191, mmu-mir-153, mmu-mir-1894, mmu-mir-1933, mmu-mir-21a, mmu-mir-3063, mmu-mir-3092, mmu-mir-350, mmu-mir-5104b, mmu-mir-5106, mmu-mir-5620, mmu-mir-568, mmu-mir-6236, mmu-mir-6345, mmu-mir-6546, mmu-mir-6902, mmu-mir-692-3, mmu-mir-6948, mmu-mir-7011, mmu-mir-7075, mmu-mir-7216, mmu-mir-7217, mmu-mir-7218

Level 2: binding at a promoter supported by high-throughput data (31):
mmu-mir-6992, mmu-mir-101b, mmu-mir-704, mmu-mir-6540, mmu-mir-7115, mmu-mir-7071, mmu-mir-3094, mmu-mir-6917, mmu-mir-7119, mmu-mir-340, mmu-mir-6905, mmu-mir-5622, mmu-mir-6371, mmu-mir-6952, mmu-mir-423, mmu-mir-7214, mmu-mir-7665, mmu-mir-763, mmu-mir-6928, mmu-mir-1967, mmu-mir-6942, mmu-mir-3084-2, mmu-mir-148b, mmu-mir-6946, mmu-mir-7069,
mmu-mir-7013, mmu-mir-6938, mmu-mir-6964, mmu-mir-324, mmu-mir-7236, mmu-mir-7001
